Relations of Homo sapiens TSHZ1 in curated interaction databases, through Pathway Commons

TSHZ1 interacts with APBB1 (BioGRID) [PMID 19343227]; CTBP1 (IntAct) [PMID 35016035]; FHIP1B (IntAct) [PMID 34882091]; FOXJ2 (IntAct/BioGRID) [PMID 25609649]; HTN3 (BioGRID) [PMID 26544073]; MEIS2 (BioGRID) [PMID 33961781]; PBX3 (BioGRID) [PMID 33961781]; RBBP4 (BioGRID) [PMID 33961781]; TNIP2 (BioGRID) [PMID 27609421]; TSHZ2 (BioGRID) [PMID 33961781]; TSHZ3 (BioGRID) [PMID 33961781]; VIRMA (BioGRID) [PMID 29507755].